# alcohol use disorder

Organism: Homo sapiens
Source: Rat Genome Database disease ontology annotations
Evidence codes: EXP inferred from experiment; IAGP association of genotype and phenotype; IDA direct assay; IEA electronic annotation; IEP expression pattern; IGI genetic interaction; ISO sequence orthology

A substance abuse that involves the recurring use of alcoholic beverages despite negative consequences.

Genes annotated directly (188):
- ABCA1: ISO PMID:30618609
- ACADS: susceptibility, IAGP PMID:20554694
- ACTG2: treatment, ISO PMID:28320086
- ADH1B: EXP from CTD PMID:16404797
- ADH1C: EXP from CTD PMID:16404797
- ADH5: ISO PMID:8462548
- AGER: IEP PMID:23867237; ISO PMID:23867237 | onset, IEP PMID:23867237 | treatment, ISO PMID:32664441; ISO PMID:33716687
- AIF1 (allograft inflammatory factor 1): ISO PMID:32057593
- ALDH2: EXP from CTD PMID:16404797; IAGP PMID:10780266
- ANKK1 (ankyrin repeat and kinase domain containing 1): IGI PMID:32889058 | severity, IAGP PMID:21936764
- APC2: IEP PMID:31239533
- APP: ISO PMID:21345314; ISO PMID:36187787
- ARC: ISO PMID:30016666
- AVP: ISO PMID:11709626; ISO PMID:21575018
- BACE1: ISO PMID:21345314
- BDNF: IEP PMID:30277635; ISO PMID:15307153; ISO PMID:19100286; 3 more | treatment, ISO PMID:33919862
- CALB1 (calbindin 1): ISO PMID:30277635
- CAMK2A: ISO PMID:28714806 | sexual dimorphism, ISO PMID:32937997
- CAMK2N1: ISO PMID:28714806
- CAMK4 (calcium/calmodulin dependent protein kinase IV): ISO PMID:11181917
- CARTPT: susceptibility, IAGP PMID:20362026
- CASP3: treatment, ISO PMID:30926569
- CASP8 (caspase 8): treatment, ISO PMID:30926569
- CASP9 (caspase 9): treatment, ISO PMID:30926569
- CAST: ISO PMID:28800153
- CAT: ISO PMID:21713042; ISO PMID:25541261; ISO PMID:7195942 | treatment, ISO PMID:22596042; ISO PMID:27367870
- CCKAR: EXP from CTD PMID:9922984
- CDK20: EXP from CTD PMID:18438686
- CHRM5: ISO PMID:33942300
- CHRNA3: EXP from CTD PMID:18414406
- CHRNA5: EXP from CTD PMID:18414406
- CHRNA6 (cholinergic receptor nicotinic alpha 6 subunit): severity, IAGP PMID:19698703
- CLOCK: susceptibility, IAGP PMID:20554694
- CNR1: sexual dimorphism, ISO PMID:27894930
- CNR2: ISO PMID:32057593
- COMT: EXP from CTD PMID:10395222; IGI PMID:32889058 | disease progression, IAGP PMID:10395222
- CREB1: ISO PMID:22269225; ISO PMID:29991681 | sexual dimorphism, ISO PMID:31262967
- CREBBP: ISO PMID:29991681
- CRH: ISO PMID:16396741; ISO PMID:20060104
- CRHBP: IAGP PMID:18974851; IAGP PMID:21039637; IAGP PMID:25413719; 3 more | sexual dimorphism, ISO PMID:35645747 | susceptibility, IAGP PMID:27845775
- CRHR1: IGI PMID:21810631; ISO PMID:11988580 | sexual dimorphism, ISO PMID:35645747
- CRHR2: sexual dimorphism, ISO PMID:35645747
- CYP27B1: IEP PMID:27795667
- CYP2E1: EXP from CTD PMID:20843640; IEP PMID:29404485; ISO PMID:23819932; 1 more
- CYP46A1: ISO PMID:30618609
- DAGLA: ISO PMID:32057593
- DAGLB: ISO PMID:32057593
- DBH (dopamine beta-hydroxylase): IAGP PMID:16252068
- DBI (diazepam binding inhibitor, acyl-CoA binding protein): ISO PMID:9526063
- DCX: ISO PMID:30277635
- DLG4 (discs large MAGUK scaffold protein 4): ISO PMID:30016666
- DRD2: IEA from GAD PMID:15118671
- DRD4 (dopamine receptor D4): susceptibility, IAGP PMID:26307243 | treatment, IAGP PMID:25640830
- EP300: ISO PMID:29991681
- ERCC1: ISO PMID:23095216
- FAAH: ISO PMID:32057593 | treatment, ISO PMID:29071769
- FDFT1: ISO PMID:30618609
- FDPS (farnesyl diphosphate synthase): ISO PMID:30618609
- FGF2: ISO PMID:28821667; ISO PMID:31375540
- FMR1: ISO PMID:34453331
- FOS: ISO PMID:11164784; ISO PMID:14741756 | treatment, ISO PMID:29210146
- FOSB: ISO PMID:27380261; ISO PMID:9835277 | treatment, ISO PMID:22792289
- FSHB: EXP from CTD PMID:8590623
- GABBR1: EXP from CTD PMID:22253714
- GABBR2: susceptibility, IAGP PMID:28118741
- GABRA2: EXP from CTD PMID:22253714 | susceptibility, IAGP PMID:15024690
- GABRB3: susceptibility, IAGP PMID:9858031
- GABRG2: EXP from CTD PMID:22253714
- GAL: ISO PMID:12818715; ISO PMID:17250616; ISO PMID:25241055 | treatment, ISO PMID:29210146
- GATA4: EXP from CTD PMID:20585342
- GDNF: IEP PMID:25623403; ISO PMID:28559549; ISO PMID:31710958 | treatment, ISO PMID:22238721
- GFAP: ISO PMID:32057593
- GGT1: EXP from CTD PMID:12747453
- GHSR: EXP from CTD PMID:23977009
- GJA1: ISO PMID:28714806
- GPHN: EXP from CTD PMID:22253714
- GRIA1: ISO PMID:12036520; ISO PMID:21041654; ISO PMID:28585190; 1 more
- GRIA2: ISO PMID:12036520; ISO PMID:30481568
- GRIN1: IAGP PMID:14573320
- GRIN2A: ISO PMID:16396741
- GRIN2B: IAGP PMID:14573320; IAGP PMID:16911840 | treatment, ISO PMID:32664441
- GRM5 (glutamate metabotropic receptor 5): IDA PMID:29317611 | ameliorates, ISO PMID:32767063 | treatment, ISO PMID:32664441
- GSTP1: IAGP PMID:31886888
- HCRT: ISO PMID:25241055
- HDAC2: ISO PMID:23485013
- HMGB1: ISO PMID:23867237 | onset, IEP PMID:23867237 | treatment, ISO PMID:32664441
- HTR1A (5-hydroxytryptamine receptor 1A): treatment, ISO PMID:9631953
- HTR1B (5-hydroxytryptamine receptor 1B): onset, IAGP PMID:30774345 | sexual dimorphism, IAGP PMID:28923721
- HTR2A: ISO PMID:20501057; ISO PMID:9347073; ISO PMID:9347075 | treatment, ISO PMID:9631953
- HTR2C: treatment, ISO PMID:24041931
- HTR3A (5-hydroxytryptamine receptor 3A): ISO PMID:22834954
- HTR3B: susceptibility, IAGP PMID:20838391
- HTR7: IAGP PMID:21184583
- IGF2: IEP PMID:30277635
- IL10: ISO PMID:22269225
- IL1B (interleukin 1 beta): treatment, ISO PMID:29685140; ISO PMID:31840601
- IL6: IEP PMID:26208141 | treatment, ISO PMID:28320086; ISO PMID:29685140; ISO PMID:30926569; 2 more
- KCNJ6: IAGP PMID:21307845
- KCNN2: ISO PMID:30481568
- LHB: EXP from CTD PMID:8590623
- LRP1: ISO PMID:36187787
- MAOA: susceptibility, IAGP PMID:15900229
- MAPK1: ISO PMID:31262967
- MAPK14: ISO PMID:31262967
- MAPK3: ISO PMID:31262967
- MAPK8: ISO PMID:31262967
- MB: IEP PMID:3766421
- MC4R: treatment, ISO PMID:31840601
- MCM5: ISO PMID:23095216
- MGLL: ISO PMID:32057593
- MIR146A: sexual dimorphism, ISO PMID:32937997
- MIR191: onset, ISO PMID:32135570
- MIR195: onset, ISO PMID:32135570
- MIR206 (microRNA 206): onset, ISO PMID:32135570
- MIR21 (microRNA 21): sexual dimorphism, ISO PMID:32937997
- MIR30A: onset, ISO PMID:32135570
- MKI67: ISO PMID:30277635
- MMP2: ISO PMID:24966898
- MMP9: ISO PMID:24966898
- NAPEPLD: ISO PMID:32057593
- NCAM1: ISO PMID:30277635 | sexual dimorphism, ISO PMID:27894930 | treatment, ISO PMID:16207289
- NCSTN: ISO PMID:21345314
- NGF: IEP PMID:25623403; ISO PMID:15307153; ISO PMID:19100286
- NPY: EXP from CTD PMID:17572454; IAGP PMID:12215082; ISO PMID:15749341
- NPY1R: ISO PMID:32057593
- NPY2R: EXP from CTD PMID:18828811; ISO PMID:21145691; ISO PMID:32057593 | treatment, ISO PMID:12377370
- NPY5R: ISO PMID:32057593
- NR3C1: ISO PMID:11961084; ISO PMID:21143252 | sexual dimorphism, ISO PMID:35645747 | treatment, ISO PMID:31756338; ISO PMID:33920737
- NR3C2: ISO PMID:33007359 | sexual dimorphism, ISO PMID:30171933 | treatment, ISO PMID:29437012
- NRG1: sexual dimorphism, IAGP PMID:27353026
- NTF3: IEP PMID:30277635; ISO PMID:15307153; ISO PMID:30277635
- NTRK2: ISO PMID:30016666; ISO PMID:32206827; ISO PMID:8840027 | treatment, ISO PMID:33919862
- OPRD1: IAGP PMID:24533225; ISO PMID:28511993; ISO PMID:7501658
- OPRK1: ISO PMID:28511993 | severity, IAGP PMID:31004399 | susceptibility, IAGP PMID:37177778
- OPRL1: ISO PMID:11814626
- OPRM1: EXP from CTD PMID:12815747; IAGP PMID:21039637 | treatment, IAGP PMID:32772383
- OXT: disease progression, IEP PMID:28787642
- OXTR: IDA PMID:35146961 | sexual dimorphism, IAGP PMID:27716573
- PDE4B: EXP from CTD PMID:18438686
- PDYN: EXP from CTD PMID:17559549; IAGP PMID:29925858; ISO PMID:1589146; 1 more | susceptibility, IAGP PMID:18923396
- PENK: ISO PMID:17250616; ISO PMID:22703995; ISO PMID:25241055
- PER1: ISO PMID:15009656
- PER2: ISO PMID:15009656
- PER3: ISO PMID:15009656
- PNOC: ISO PMID:11814626 | treatment, ISO PMID:18367152
- POMC: ISO PMID:15009656; ISO PMID:18162070; ISO PMID:19912941; 3 more | sexual dimorphism, ISO PMID:19912941
- PPARA: ISO PMID:32057593
- RBFOX1: sexual dimorphism, IAGP PMID:33329073
- REST: IEP PMID:37402853
- RPL18A: ISO PMID:11244494
- SELL: IEP PMID:7573774
- SHBG: EXP from CTD PMID:8590623
- SLC1A2: treatment, ISO PMID:32664441
- SLC6A3: EXP from CTD PMID:27219321
- SLC6A4: EXP from CTD PMID:15520362 | susceptibility, IDA PMID:20838391
- SNCA: EXP from CTD PMID:18055133
- SOD1: ISO PMID:25541261
- SOX2 (SRY-box transcription factor 2): ISO PMID:30277635
- SPI1: ISO PMID:16272341 | treatment, ISO PMID:21447000
- SPN: ISO PMID:30016666
- SREBF2: ISO PMID:30618609
- ST3GAL2: ISO PMID:9113274
- ST6GAL1: severity, IEP PMID:17697868
- ST6GALNAC2: ISO PMID:9113274
- STAT3: sexual dimorphism, ISO PMID:32937997
- SYP: sexual dimorphism, ISO PMID:27894930
- TACR1: EXP from CTD PMID:19204064
- TACR3: EXP from CTD PMID:18422838
- TAS2R16: EXP from CTD PMID:16385453
- TAS2R38: EXP from CTD PMID:17250611
- TBX19 (T-box transcription factor 19): EXP from CTD PMID:18438686
- TF: EXP from CTD PMID:11000917
- TGFB1: treatment, ISO PMID:28320086
- TIMELESS: susceptibility, IAGP PMID:20554694
- TLR2: IEP PMID:26208141; IEP PMID:27256567; IEP PMID:34415075; 2 more
- TLR3: IEP PMID:34415075
- TLR4: IEP PMID:26208141; IEP PMID:27256567; IEP PMID:34415075; 3 more | onset, IEP PMID:23867237
- TLR5: IEP PMID:34415075
- TLR6: IEP PMID:34415075
- TLR7: IEP PMID:34415075
- TLR8 (toll like receptor 8): IEP PMID:34415075
- TLR9: IEP PMID:34415075
- TNF: treatment, ISO PMID:29685140; ISO PMID:30926569; ISO PMID:31840601; 1 more
- TPH1: IAGP PMID:15654285
- TPH2: IAGP PMID:24491795; IEP PMID:24942188; ISO PMID:26747301; 2 more
- TRAF6 (TNF receptor associated factor 6): sexual dimorphism, ISO PMID:32937997
- VIP: susceptibility, IAGP PMID:20554694
- VWF: ISO PMID:22394347

Shown not to apply (6):
- OPRM1 : no association, IAGP PMID:26042510; IAGP PMID:9399694
- DBH : no association, IAGP PMID:16133787
- CRHBP : no association, IAGP PMID:21039637
- OPRK1 : no association, IAGP PMID:37177778
- PDYN : no association, IAGP PMID:36099111; IAGP PMID:37177778
- HTR1B : no association, IAGP PMID:11496363

Identifier: DOID:1574
Synonyms: alcohol abuse; chronic alcoholic intoxication; ethanol abuse
Parent terms: is a substance abuse; is a Alcohol-Related Disorders
